Asialoglycoprotein receptor 1 (ASGR1)
Therapeutic Target Database, clinical trial target

Gene: ASGR1
Synonyms: Hepatic lectin H1; HL-1; C-type lectin domain family 4 member H1
Function: Mediates the endocytosis of plasma glycoproteins to which the terminal sialic acid residue on their complex carbohydrate moieties has been removed. The receptor recognizes terminal galactose and N-acetylgalactosamine units. After ligand binding to the receptor, the resulting complex is internalized and transported to a sorting organelle, where receptor and ligand are disassociated. The receptor then returns to the cell membrane surface.

Drugs by highest clinical status
Phase 1: AMG 529 (inhibitor)
